Organism: Homo sapiens
Source: Enrichr library Rare Diseases AutoRIF ARCHS4 Predictions
Set type: genes associated with a disease
Resource: https://amp.pharm.mssm.edu/geneshot/

Genes (200):
ABCC1, ABCD1, ACADVL, ACIN1, ADAM15, ADIPOR2, AKT1, AKT1S1, ALDH4A1, AMDHD2, ANAPC2, ANKRD52, ANO6, ANXA11, AP5B1, AP5Z1, APH1A, ARAP1, ARFGAP1, ARHGEF11, ARHGEF2, ATXN2L, BAG6, BCL2L1, BLTP2,
CAPNS1, CARM1, CCDC71, CEBPB, CENPB, CERS2, CHPF2, CLCN7, CLPTM1, CLUH, CMTR1, CTDSP1, CTSZ, DCAF15, DHX38, DLST, DNASE1L1, DNM2, DYSF, EHBP1L1, EIF3B, EIF4G1, ELF4, ELL, EML3,
ERF, ESRRA, FAM120A, FBRS, FHOD1, FLII, FOXO4, FURIN, GAA, GAK, GANAB, GATAD2A, GCN1, GNAI2, GNB2, GRINA, GRN, GUCD1, H6PD, HDLBP, HIRA, HS1BP3, IGF2R, IL13RA1, ILRUN,
INF2, INPPL1, INTS1, ISY1-RAB43, KDM5C, KHNYN, KIAA2013, KIF1C, KLF16, LAMP1, LASP1, LRP10, LRRC59, MAFG, MAFK, MAN2B1, MAP2K3, MAP3K11, MAP3K3, MAPKAPK2, MED15, MED25, MFN2, MGAT1, MGAT4B,
MINK1, MOGS, MYH9, MYO1C, MYO9B, NAGLU, NDST1, NELFB, NFE2L1, NOMO1, NOP9, NPLOC4, NUCB1, OGDH, OGFR, P4HB, PACSIN2, PBX2, PCNX3, PGAP6, PHRF1, PICALM, PIEZO1, PLEKHM2, PLEKHO2,
PLXNB2, PLXND1, PNPLA6, PPP1R12C, PPP6R1, PRKACA, PXN, RAB35, RAB5C, RAPGEF1, REXO1, RPS6KA4, RPTOR, RRBP1, RXRA, SBNO2, SCAF1, SDF4, SEC16A, SEC61A1, SEPTIN9, SH3BP5L, SKIC2, SLC12A4, SLC16A3,
SLC38A10, SLC39A7, SLC4A2, SMARCD2, SMG5, SQSTM1, STAT6, STK40, SUPT6H, SURF4, SZRD1, TAOK2, TBC1D2B, TCIRG1, TFE3, TGFB1, TGFBR2, TGOLN2, TKT, TLN1, TMBIM1, TMEM127, TMEM259, TMEM63B, TNFRSF1A,
TNIP1, TOM1, TPCN1, TPD52L2, TRAF7, TRAPPC10, TRIM25, TRIP10, U2AF2, UBR4, UPF1, USF2, USP19, VASP, WDR1, WDR81, WDTC1, XAB2, ZDHHC5, ZDHHC7, ZNF592, ZNF710, ZNF865, ZSWIM8, ZYX

Gene set: Hydrops fetalis
